# UTSCC16A

Organism: Homo sapiens
Source: Enrichr library Tissue Protein Expression from ProteomicsDB
Set type: proteins with high abundance in a cell line or tissue by mass spectrometry
Resource: https://www.proteomicsdb.org/

Genes (301):
USP24, EIF2AK1, PRSS53, EPHB6, PGM2L1, RASGEF1C, PAQR7, FGF21, ACVR2A, RNF145, PCSK4, DEPDC7, KIRREL3, DSE, OR6T1, OR5AC2, ASNSD1, GRK1, CHTF18, CLK2, OR52A5, SYVN1, ZNF469, TRIM31, GADD45B,
PGLYRP4, CDCA8, DPPA3, URGCP, GBA1, MAP3K2, ZNF71, KCNB1, MSANTD1, DCAF4, ETV4, RORC, H2BW2, SLC18A1, SLC14A2, CDR2, NEMP2, ZNF818P, PCDHGA2, PITX3, RPL26, SCG2, TNFAIP1, DOCK11, TRAF7,
LRRC3, ASB1, CNBD1, TMEM229B, STARD9, KCNA2, BATF2, KRTAP19-5, ZNF597, H3-5, USP9Y, DPY19L2P1, IL7R, PCGF3, TMEM101, ATAD3B, NPY5R, IER2, SCD5, SOST, SLC16A2, DNAJB6, ATL2, KDM4D, EFCAB11,
C11orf65, ERV3-1, HDX, KRT15, BMP2K, SLC1A2, SACK1D, MMP28, MIDN, INHBB, UBE3B, RPL13A, MTLN, PKIB, POU4F2, CLEC10A, CRLF2, PP2D1, ETV7, DUSP1, PLAAT4, KAZN, PGBD2, CENPP, ABCD1,
C8orf74, SNAI3, NR1I3, SERPINA10, DOP1B, SLC35A2, TNK2, CCL17, ZPLD1, OSR2, ITGB3BP, NLGN2, SHC2, ST7, TBL2, NPRL2, NT5DC2, CYP2F1, CNTF, ARHGEF16, C3P1, AURKB, FLG2, CCNQ, RCAN1,
DIMT1, DYTN, PSME4, PTPRQ, MYO6, ALG9, ZNF347, IRX3, FOXQ1, APCDD1L, ZBTB41, NEMF, ZNF550, RFC2, SNAP91, LINC00301, CEACAM20, BEND2, NFE2, DTX4, SMOX, PIP5KL1, GUCY2F, SLC43A3, HBEGF,
CD1D, SERHL, JAG2, FFAR2, C12orf56, THADA, SPATA12, MYO15A, CHRNB4, KCTD19, GATM, C1QTNF4, TUBGCP3, STT3B, TMEM147, KRT81, C15orf61, DYNLL2, MT1M, RIPK2, C16orf95, XPA, RBM46, DDX11L8, INCENP,
DUS4L, HOXB7, MTRFR, RARB, VOPP1, ST6GALNAC4, ZNF519, NPSR1, ATP5MC1, HEXIM2, IQGAP3, KCNN4, MAP3K1, OR2AT4, HSPB9, LRFN5, SYT8, PNPLA3, GJA9, KLHL20, CASTOR3P, XBP1, BEST4, LCE3D, ITPRIPL1,
TMEM164, HENMT1, SSX1, PEX39, ZNF319, GATA1, RAB32, HEATR5B, PCM1, FGFR2, KRT80, SPPL3, VPS53, FBXW4, MEI4, ZFHX3, ABL2, GUCA1B, NEK7, ARHGEF38, SRRD, MMS22L, BAZ1A, TSGA13, ZDHHC13,
NCAPG2, TLCD1, ZNF134, KPNA2, DHRS12, PTGES, RGPD5, PCDH20, SLC6A17, EVC2, ZNF805, NBEAL1, KCNA7, HRCT1, OSGIN1, AUP1, CXXC4, UCP3, LINC00208, SNX24, OR8J3, SNCB, LSM14A, TEC, ELOVL7,
CLDN9, GPR52, NUP85, AZIN1, AZI2, MAP3K11, KRT77, MRPL44, SLC38A8, KLHL13, ZSWIM7, RXRG, RPS6KA4, GEMIN5, AGPAT3, LRFN3, ANKRD37, CRY2, ZNF404, RPL34, ZNF709, CCDC57, EXOC6, THAP8, GFRAL,
TWIST1, ID2, NECAB3, NEFM, SV2C, LINC01545, BMP4, TGFBR1, GRK3, FBXL14, ZNF329, CCN1, SLC25A40, ANKRD23, EPG5, LUZP4, CIB2, C5orf52, EVI2A, NAMPT, MYO1D, CCNB1IP1, CTC1, NBEAL2, OR13C8,
DYNLT2B
